Acss2 (acyl-CoA synthetase short-chain family member 2)
Mus musculus, ChIP-Atlas target genes

Method: ChIP-seq peaks within 1 kb of the transcription start site, averaged over public experiments; at most 1,000 genes are listed

Genes ranked by mean peak score (598):
Oasl1, Sypl1, Sspn, Sfi1, Tmem267, Wtap, Tmem126b, Pcbp2, Tfb2m, Cnst, Zfp978, Iffo2, Snx11, Rab33b, Stag1, Zfp668, Kansl1l, Dnajc11, Ripk2, Golga5, Ube2d2a, Mettl23, Asmt, Mfap3l, Rnf214,
Pcsk7, Fbrsl1, Nudt9, Lzts3, Zfp672, Dpy19l1, Prkaca, Spg7, Entpd7, Taok3, Sacm1l, Sqle, Kdelr2, Mtres1, Scaf8, Asah1, Naxd, Zfp568, Tom1l2, Rxylt1, Gsta5, Dync1li2, Drc3, Bola3, Rnf170,
Hook3, Pnpla7, Mrpl41, Kmt2c, Stt3b, Edem1, Zfp787, Tex2, Map4k3, Rufy2, Rab40c, Pdp1, AI413582, Dvl3, Gnaq, Gng12, Rcc1, Pcmtd1, Zfp280d, Zfp318, Gpd1l, Nr2c2, Cdc42bpb, Gnptab, Clcn3,
Slc35f5, Paip1, Ccser2, Mmaa, Lims1, Kif21b, Cxxc1, Cemip2, Wrn, Purg, Prxl2c, Mios, Fam13b, Igsf8, Nin, Cep120, Zfpm1, Tmem192, Synj1, Ttc13, Tmem161b, Dux, Arv1, Zbtb18, Gnpnat1,
Samd4b, Gmfg, Copg2, Twsg1, Suco, Acbd3, Ube2z, Otud4, Arfgef1, Lbr, Specc1l, Ube2g1, Sod2, Pogz, Plekha8, Sipa1l2, Tm9sf3, Cisd2, Slc48a1, Ubtd1, Tmem260, Tbc1d12, Obi1, Mms19, Abhd17b,
1110059E24Rik, Washc4, Srsf4, Ipmk, Fdx1, Eea1, Dennd1a, Abhd10, Znfx1, Zfp112, Rps20, Zcchc2, Unc5c, Tapt1, Cbfa2t2, Adss, Zfp3, Nek11, Ndfip1, Aste1, Sbf1, Pdcd2, Parp2, Grk6, Slc25a40,
Otud7b, Gphn, Dbf4, Apbb2, Tmem50b, Rwdd3, Rnf14, Chd8, Hjurp, Add3, A730008H23Rik, Vps37d, Tdp1, Srr, Smg6, Paqr3, Oxsm, Ngly1, Trim3, Cdkn2aip, Bltp2, Tmcc1, Akap9, Rnf146, Dnaaf9,
Usp34, Mief1, Mtmr12, Mgat4b, Immt, Taf3, Prickle1, Mrps33, Hmgcs1, Ggact, Errfi1, Fis1, Speer4f1, Parm1, D3Ertd751e, Crocc, Arhgef1, Ywhaz, Slc19a2, Fam171a1, Dpy19l4, Dcun1d4, Bnip2, Agps, Tent4b,
Scaf11, Rnf115, Polr3c, Ehmt1, Acvr2a, Zswim5, Ube3a, Sfr1, Sav1, Kmt2b, Kctd6, Dmxl1, Wdr12, Tafa5, Slc35b4, Carf, Zdhhc7, Il6st, Fmnl2, Nhsl3, Atp5f1e, Afg3l2, Wasf3, Vdac2, Pgbd5,
Meaf6, Cyrib, 1700066M21Rik, Ogdh, Kiz, Adprh, Slc35b2, Letmd1, Gm4925, Ei24, Dut, Arl1, Ubxn2b, Tmem135, Fzd4, Fam76a, Ubqln1, Tpgs2, Tbc1d5, Ccny, AW554918, Spryd7, Psip1, Npc1, Zfp62,
Zfp319, Usb1, Ube2k, Smim14, Mindy2, Dtwd2, Adam23, Uhmk1, Echdc1, Sp4, Slc30a9, Zranb2, Zbtb44, Tsen15, Prpf40b, Phf20l1, Mbnl1, Lrch3, Glrx3, B3galnt2, Armh3, Zfp623, Tigd2, Setd5, Pcca,
Oga, Lrp12, Hectd1, Eogt, Clk3, Ccdc71l, Brpf1, Mtch1, Letm1, Atxn7l3, Ankrd6, Akirin1, Mettl4, Brpf3, Arhgap29, Tlk1, Pkm, Nt5dc3, Nek2, Mmd, Mapk9, Ipo5, Gbe1, Coq10b, Cers6,
Ankrd39, Usp25, Ube2e3, Slc25a32, Dcaf13, Actr10, Wdhd1, Socs4, Nupr2, Lap3, Elovl7, Bacc1, Ypel1, Rpl15, Nkiras1, Galnt3, Bend3, Zfp335, Trmt2a, St8sia5, Ranbp1, Pomt2, Gstz1, Atp2b1, Lyset,
Sptan1, Msl3, Moap1, Lacc1, Homez, Ccdc122, Tmem17, Rnf111, Podxl, Kifc1, Atp11b, AW549877, Zranb1, Zbtb38, Xrcc4, Tmem167, B4galt4, Wrnip1, Trim24, Tmx4, Stk10, Slc25a15, Serpinb6a, Sbno1, Ripk1,
Prdm10, Mdga2, Fam110b, Cdc73, Zfp800, Tmem116, Erp29, C1qbp, Asic2, Tgfb3, Scoc, Ric1, Rcor3, Herc3, Top6bl, Atg10, Zfp619, Usp10, Ube2j1, Tnrc6a, Pfn2, Myl12b, Kcnb2, Cd47, Birc2,
Homer1, Gatad2a, Cdv3, Zdhhc20, Trabd, Tor1aip2, Tor1aip1, Sbf2, Rcn2, Nrip1, Mlycd, Mapk8, Fut8, Fdft1, Snx7, Ppp3cc, Morc3, Klhl5, Guf1, Agap1, Slc6a20a, Slc16a10, Raph1, Ptbp3, Nploc4,
Ndufb1, Mycbp, Hsf1, Csnk2a2, Cpsf2, Cep135, Bop1, Adam10, Zcchc14, Tdg, Tacc1, Stpg2, Rcbtb2, Rala, Lyrm1, Lrp11, Glrx2, Dcun1d3, Zfc3h1, Thap2, Spire1, Sgms1, Rasal2, Prep, Pikfyve,
Iqch, Ing5, Idh1, Pierce2, Ccpg1, Aagab, Usp30, Sys1, Snx19, Sema4b, Dcaf5, Srp19, Map4, Eed, Brap, Acad10, Zfand3, Phax, Nup50, Myh10, Coprs, Ccdc88a, Aldh7a1, Adrm1, Wdr1,
Tmem129, Tiparp, Tacc3, Slc30a5, Slain2, Mpc2, Ltk, Habp4, Frs2, Dcaf6, Ythdf3, Tab2, Nus1, Noxo1, Marchf8, Map2k4, Qtman, Gfer, Ehbp1, Ctnna2, Ctbp1, Cep131, Zzef1, Spats2l, Snx5,
Mgme1, Cyb5d2, Cpe, Zdbf2, Vwa8, Tmem131, Pten, Ptdss1, Mterf3, Man1a2, Fam185a, Cyc1, Ccdc146, Tram1, Fgfbp3, Dnajc10, Zfp786, Wbp4, Sec31a, Rbm33, Pik3cd, Lypla1, Etfdh, Elf1, 4930579G24Rik,
Tppp, Srsf7, Smim13, Pdhx, Edem3, Dusp22, Apip, Zfp341, Smc6, Gen1, Appl1, Zfp523, Tet3, Spindoc, Eloa, Cnot2, Nfatc3, Fem1c, 6430548M08Rik, Casc3, Atp23, Tbc1d9b, Sesn3, Paxip1, Ndfip2,
Aqp11, Zdhhc17, Vamp3, Trp53rka, Pigv, Myo1d, Mettl25, Herpud2, Ccdc59, Vps36, Ubtd2, Tax1bp1, Prrc1, Mtfr1, Fbxo31, Atosa, Atp1a1, Usp32, Sdhaf2, Rif1, Map3k4, Cpsf7, Cep63, Anapc13, Ythdc1,
Bicdl1, Zfyve28, Slc12a6, Gyg1, Galnt7, Fam241a, Cry2, Cfap99, Angel2, Katnal1, Coq10a, Spata31e2, Bmal1, Smyd2, Dcp1b, Kctd2, Donson, Bcl7c, Atp5pd, Hipk1, Wif1, Pgm2l1, Zzz3, Pdcd7, Nae1,
Mtmr3, Fam149b, Ecd, Cox20, Ca7, Erlin1, Dcbld2, Senp5, Hgsnat, Sucla2, Pde8b, Hdac2, Dnajc3, Shld2, Glud1, Acvr1b, Plk2, H1f0, Lrig1, Ctcf, Pdlim7, Pxn, Shh
